microRNA set: GO0032494 response to peptidoglycan
Species: Mus musculus
Database: miEAA, miRWalk GO mature

microRNAs (3):
- mmu-miR-124-3p
- mmu-miR-146a-5p
- mmu-miR-149-5p
